# phentermine

Organism: Homo sapiens
Source: DSigDB
Evidence: approved drug, PubChem bioassay activity

Targets (2):
- SLC6A2 (solute carrier family 6 member 2)
- TAAR1 (trace amine associated receptor 1): EC50 5.47 uM
